Organism: Rattus norvegicus
Source: Gene Ontology annotations
Aspect: molecular function
Evidence codes: IEA electronic annotation; ISO sequence orthology; ISS sequence or structural similarity

Genes annotated directly (1):
- Ntrk1 (neurotrophic receptor tyrosine kinase 1): enables, ISS; IEA; ISO

GO term: nerve growth factor receptor activity
Combining with nerve growth factor (NGF), to prevent apoptosis in neurons and promote nerve growth, or to initiate a change in cell activity.
Identifier: GO:0010465
Synonyms: beta-nerve growth factor receptor activity; NGF receptor activity
Parent terms: is a neurotrophin receptor activity
